Organism: Homo sapiens
Source: Orphanet rare diseases and associated genes

Associated genes (2):
- PUS1 (pseudouridine synthase 1): disease-causing germline mutation(s), PMID:21686963
- YARS2 (tyrosyl-tRNA synthetase 2): disease-causing germline mutation(s), PMID:20598274 PMID:22504945 PMID:24344687

Disease: Mitochondrial myopathy and sideroblastic anemia
Mitochondrial myopathy and sideroblastic anemia belongs to the heterogeneous family of metabolic myopathies. It is characterised by progressive exercise intolerance manifesting in childhood, onset of sideroblastic anaemia around adolescence, lactic acidaemia, and mitochondrial myopathy.
Identifier: ORPHA:2598
Parent terms: is a Mitochondrial disorder due to a defect in mitochondrial protein synthesis; is a Mitochondrial myopathy; is a Rare syndromic intellectual disability without multiple congenital anomalies/dysmorphic syndrome; is a Constitutional sideroblastic anemia
